# Lymphocyte cells, Skeletal muscle

Organism: Mus musculus
Source: singleCellBase
Tissue: Skeletal muscle

Markers, PMID 33037211 (2):
F13a1 Mctp1

Subtypes: B/T cells
Papers: Single-nucleus RNA-seq and FISH identify coordinated transcriptional activity in mammalian myofibers
